Organism: Homo sapiens
Source: TFLink, small- and large-scale evidence (part 3 of 3)

Targets, continued:
DOK1, ADSS2, MEAF6, ST14, MCM5, GEM, FSD1, TLK2, LARGE1, NUP155, PDLIM7, AQP5, RGL2, ZNF24, MTHFS, ORMDL3, EXOC7, MIPEP, SWSAP1, DCAF7, CCDC39, CFAP251, EP300, CYBA, ALOX15,
CASP6, DPY30, UBE2M, NARS1, TPRG1L, HRH3, RPS4X, DTL, CPSF6, TTC39A, DGCR6L, HSP90B1, ATP6V1E1, SUPV3L1, CCDC82, TEPSIN, C19orf12, PSMD8, COX14, ADK, GPATCH8, TXN, NXPH3, ZNF92, CDK2,
ZNF3, LETMD1, PCBP3, RNF43, CXXC5, ARPC4-TTLL3, TMEM219, MSH2, TFAP2C, MON1B, NOMO1, MAG, TRDMT1, PDP2, NDUFA12, HSPA2, IMPA1, HACD1, TMEM67, CD59, ARVCF, TPX2, PCMTD1, MVB12A, USF2,
ROBO3, ZMYND19, DSP, COX16, MINDY1, NOB1, C14orf93, CALM3, KBTBD6, SIPA1L1, CAPN5, PARD6A, COA7, REEP5, FBXO3, CLNK, LDAH, TMEM259, ATP5PO, RPUSD3, SAP130, MARCHF10, MTUS1, SELENOF, RRAGC,
COMMD6, HOXA5, USP4, APBB2, YTHDF1, LPGAT1, TOX2, GET4, EHD3, CDK5RAP1, MARCHF8, FAHD1, MYL11, SKAP2, GBP2, APRT, APTX, CNOT1, POLM, GNL3, CD63, FAM3B, CNIH3, ADGRF3, SUMO3,
KIFC1, SEMA3G, LRIG2, OTULIN, DDAH2, KDF1, CAMSAP1, KMT2C, GAPVD1, FAM20A, CATIP, CYP4V2, ZMYND12, LRRC8D, MARK3, LLPH, SASS6, ARHGAP12, ARPC5, ZNF669, RCOR1, NEIL2, H2AC12, GABBR2, RFK,
TTC4, LRRIQ3, EMC9, ACSM3, IER5L, TMPRSS12, KNTC1, MIEF1, B4GALT6, ADGRL2, TAF4, ZNF584, SLC12A2, GAK, DENND2B, SLC22A23, OGFOD1, ZKSCAN3, EIF2B1, ELOVL7, ACTG2, USP20, GEMIN8, MARCHF6, SRSF5,
ETV6, TAB2, THAP11, IRS2, FOXP1, MINK1, UPP2, ZNF611, TNFRSF11A, BCL11A, WDFY2, CPNE3, COG2, RTL5, SERPINH1, SAP18, FTSJ1, ATAD3A, ERI3, KRI1, TBC1D5, UNC80, ZNF621, GOLPH3L, ZNF451,
SNX4, EPRS1, ZNF140, CFAP410, TMSB15A, NBPF11, CEP135, VPS36, PLD2, TNKS2, SIRT5, BMP2K, LACTB2, PSME3IP1, EXOSC2, PA2G4, LDAF1, CFAP58, RNF150, ZNF701, IFT38, FBXL6, SMAP2, RGS3, SEL1L2,
RBM20, METTL15, NOP10, SACK1E, OTULINL, BIRC3, IKBIP, SMIM13, NCOA3, POLD1, ARHGDIG, POC1B, C2orf15, NDFIP1, LAT2, ATP13A4, TMED4, CCDC171, ZFP36L1, ITGB3BP, TUBGCP4, KLC1, LARP7, ATG3, ARHGEF17,
BAG1, ZNF286A, MIER1, SNRK, LIN9, CD302, TNS3, AACS, EPB41, NXPE3, NKX2-1, AGGF1, TCEA3, LOC645967, FBXO15, PLEKHH3, PLD1, FAM241B, HDAC1, SULF2, ZNF668, HAUS6, S100A1, GABPB1, SRRM2,
XKR9, PDE8A, MAF, TUBGCP5, CNNM2, GAPDH, ZFHX2, TRPV4, CHD9, TMEM102, PTDSS2, FADD, PALS2, IAH1, RASGRP3, REXO2, CRELD2, CCDC194, RGS19, XBP1, PRDM15, CTIF, TIMM9, ST13, RNGTT,
EIF4E, MSL3, ZNF195, SCARA5, SDF2L1, RCAN1, AK2, EIF4G1, PSMA1, MAN2A2, VPS37A, SNIP1, SLC7A6OS, TMEM230, ZMYM3, FHIT, XAB2, ADGRG1, NSD2, RTN4, BUD13, RPS9, PRTG, CCNP, PBK,
PCCB, RNF19A, ELAC2, S100A13, ISCA1, RETREG3, SLC39A1, GTF2B, SNAPC1, RHNO1, CPEB3, CGAS, ENO1, AP4E1, NTRK2, DNAAF10, SCUBE2, ZNF652, PHYKPL, HERC6, ABHD12, IPPK, PSMG3, ZNF879, DRC12,
MYO10, GPR158, ILRUN, SHISA5, HIRA, ZNF786, GINM1, GCNT1, IMMP2L, CYP24A1, ALDH16A1, TBC1D12, CLNS1A, SIM2, WDR83OS, DEMA1, QRICH1, ARMC2, PTK2B, MORC4, AKIRIN2, LTN1, USP15, ASDURF, ITGB1BP1,
WDR3, UBE2D3, CRYBG2, TBC1D10B, LIMS2, USP31, PABPC4, NUCLEOLIN, NUCB2, SUCO, CELSR3, ZSWIM9, SH3GLB2, MMADHC, KLHL20, KRABD5, NPM3, PTGR2, NPRL3, TAF11, EML5, JMY, TOX4, PRPSAP1, ABCA7,
PITRM1, SRSF9, TIAL1, TIGD7, HIF3A, PPM1H, TMEM242, MROH6, ELP2, COPRS, BCAS1, STIM2, UHRF2, RNF20, SART1, OR13A1, AFG1L, CFAP53, DNAJC25, ANO10, APPBP2, SMIM10L2B, CYB5D1, RNF181, RALBP1,
TM2D2, GPER1, KCTD15, SPTB, THOP1, TRAPPC9, TAF10, PTP4A2, ATF5, RPS8, ZRSR2, STAG3, ZNF85, CEP43, IQCC, MRPL36, CERS2, AK6, IGFLR1, FEM1B, AGA, IL12A, ANP32E, PPIP5K2, DCP1A,
SSBP4, FOXO4, IFT88, SORBS1, BAIAP3, ORC1, TRUB2, SNX27, PLA2R1, ZNF829, RAD23B, TMX4, MRPL53, KRT14, PSMD11, RTL8A, AMDHD2, PEPD, SLC2A11, COQ10B, SNX12, OASL, CLIC4, HOXA4, MICOS10-NBL1,
CFAP69, TERF2, N4BP2L2, NCBP3, RCC1L, ZDHHC1, ERLIN1, SAR1B, CALCOCO1, CFAP144, UBE2C, WNT2B, CBR1, SPAG16, USP25, CDC42BPB, TMUB2, PLPPR2, ZNHIT2, TSPAN10, DMAC2L, DARS2, TMSB4X, DHDH, EPS8L1,
G6PD, VIPR1, CHDH, DDX31, ATP2A1, SERINC5, HSD11B1L, DNAJC25-GNG10, PSMA2, ZNF473, ZNF395, SAXO1, LRRC61, NXT1, ATF4, BCL2L12, DCBLD2, MSH5, AEN, RAD54L, HDLBP, CRTC2, PHTF2, ZNF76, ZNRF1,
TMEM11, LSM10, PRKN, PYCR3, ADISSP, ZFP69B, MEMO1, MYO19, CBLB, UBASH3B, CA2, DNAJC7, PICK1, ZNF281, ARL6IP1, MRPL12, POLH, ZNF860, JMJD6, AP4S1, ZNF517, TRA2B, CCDC51, FRAS1, RAG1,
BANF1, FBXO9, GDF15, RAC1, UHRF1, C19orf44, MTHFD2L, INTS15, IL17RA, PLA2G6, WASHC4, MCAT, TAB3, RPL3, RING1, FAHD2A, DHX35, CTNS, CBY1, AXIN2, EIF2B4, THAP8, TGFBI, MBOAT1, ILDR1,
HRAS, UPP1, HACD3, MTMR10, SLBP, MTIF2, CFAP57, ARL14EP, PRMT3, WASL, NADSYN1, CCDC186, CDPF1, EMC4, IL15RA, LDB1, CDKN3, ABHD2, PACSIN2, ANKRD11, MTERF4, POLR3GL, CCDC71, PPP1R3D, CREB3L3,
ISOC1, TMEM60, NDUFV1, CCNH, GMPPA, MEGF9, ATP6V1D, TRIM35, EPS8, ITGA5, SPCS3, NGFR, UCHL3, METTL4, CARD19, CDC7, ZNF213, EXOC5, PCID2, ZNF776, NUP153, EDEM1, NBPF15, SYVN1, GNG3,
IK, BLOC1S4, GOT2, AKAP8, UQCC6, CATSPERE, ERCC4, MMAB, PLEKHA6, MIS18A, DTYMK, ENO3, ERG, APOM, PTCD3, LRP1, RNF14, CCDC159, FBXO21, TTC6, MFN2, PIP4P1, SPAG9, CLN5, SLC17A5,
NRDE2, AP2M1, ZNF480, CEP192, SPG11, ANK3, TSNARE1, COX18, HSPB9, ANKRD31, SRSF3, CAMKK1, XRCC4, ATF2, MAFG, SAP30BP, ZC2HC1A, ABTB1, MZF1, NGRN, STAMBP, MEAK7, ZNF432, NDUFB1, CCT4,
GRK5, MROH8, ZNRF2, ZDHHC13, TUBA1C, ZNF738, DOK4, CCDC124, YTHDC1, ANTXR2, SEC31A, CAPN7, PIGA, H2BC4, EGFL8, SETD1B, CWC25, SLC43A2, TMC1, FIZ1, POLG2, BAP1, SCD, KATNIP, WHRN,
ZNF296, GLIPR1L1, UCHL5, IRX2-DT, ING3, TIMM23, SLC66A1, RPLP0, PBXIP1, HUS1, ZNF493, SEC24D, KDM2B, UNKL, PEX5, FOXRED1, P3H4, ZNF506, MRPS9, ISG20, C1orf74, RBM39, MTCH2, CSHL1, COPG1,
TMEM167B, PEX11B, HSPA12A, CDNF, C6orf120, CAPN15, BCL7C, PIGC, ZNF66, MAPK8IP3, SLC7A6, CDC42EP2, TCP1, MLLT3, CNOT6, HENMT1, PDP1, RWDD4, TOR2A, PSTPIP1, BMAL1, PIERCE1, PCNA, PRRG4, DENND4C,
STAT3, RAD9A, ATOH8, GATA3, EME2, PRDM10, RORC, PDIA6, PARL, TMEM198, CCDC175, CANT1, STK16, IRAK1, CEP250, NEMF, SACK1D, TULP3, SPHK2, ERI1, ZBTB38, PIK3R3, SWT1, DRG1, GSC,
ARFGAP1, ZNF761, KDM4A, PIN4, SEC24B, FLYWCH1, BRD9, NMI, PANK2, H2AZ2, TRAPPC2, SYNM, VHL, PLCB4, MAD2L1, CDK5R2, ANKRD23, YARS2, HARS2, JPH1, RBBP8, TIMM50, NAA16, MRPL49, ASF1A,
PPM1B, BBC3, UEVLD, IQCE, MBLAC2, TUFT1, CAB39L, DUSP16, FRMD8, MCM6, MARCHF4, CHIC2, MBTPS2, RAD51AP2, PTPN21, CAPN10, KIAA2013, HIRIP3, BAX, HNRNPR, CCDC88B, H2BC21, PDIA5, PSAT1, JUNB,
PLLP, ZNF20, MXD4, CIITA, BOK, SEC61A1, GATAD1, SDHAF2, ZNF492, RAB43, ELOB, DHFR2, EMC6, NUP160, TARS3, PFKFB3, EEF1E1, VTCN1, PSMD2, RASGRF1, MSL2, SIRPA, DNAJB2, CT62, APBA1,
CCNB1, ABCF2, MORN5, KAT5, FAM228B, PTCD2, UBE2E3, KCTD21, ESRP1, PPP5D1P, LRRC28, STAM, MICOS10, PHF8, MALSU1, C12orf76, FOXK2, RPIA, TTC5, GFER, RNF225, PWP1, SNRPD1, ZBED11, MAP3K14,
TMEM63C, MED14, DAXX, CIZ1, HSPA1B, PUS7, MIB2, ZNF514, POLD2, CADPS, CREB3L4, CHST8, ZNF488, NKAP, MSRB1, CUL9, APOO, SIX5, SLC35B4, VASN, RGS2, OAZ1, TBCD, TSSK3, MOCS3,
C5orf22, HDHD2, SLC25A40, NFAT5, TSC22D4, BCAS4, PGBD2, TCEA1, THUMPD1, STMN3, MGST3, PSMD3, DENR, DPY19L4, TIMP3, NFKBIA, MBOAT2, FAM20B, TAF15, LTA4H, FAM209A, RPL7, RBM6, TEX38, TTF1,
CNNM4, PACSIN3, GALNT2, KLF11, TBC1D9B, STRADA, MATCAP2, LHFPL4, URB2, ST7L, SPTAN1, BAHCC1, SPINT1, ARHGEF9, GORASP2, DCUN1D4, TLCD1, ZFP91, TIMMDC1, TVP23B, COX6B1, C1QL1, FZD9, AGL, YRDC,
TMTC2, IRX3, LMO7DN, EIF4EBP3, CASKIN2, BZW1, TGFBRAP1, PITHD1, NLK, SFR1, STMN1, PLEKHO2, DNAAF3, SLC39A14, MRPS15, BCO2, ZBED4, DYSF, GTPBP2, BPTF, APC, SDHAF1, TRIM69, PATZ1, CYB561D2,
ZNF468, TRMU, LRRC14B, MCM2, NTAQ1, CCP110, THAP7, BTBD8, RNF138, SRI, FKBP14, DNAJC16, HEYL, FMO5, PRORP, AMOTL1, AKAP3, RAD9B, ATP6V0E2, KANSL1L, RFC2, GSTO2, TET3, CLOCK, TARS1,
XPNPEP1, RAB11FIP4, UGCG, MCPH1, PIBF1, MACIR, CDK11B, LPIN3, GALM, RNF145, ABR, SMIM26, USF1, USP39, WDR74, PSMG1, WDR20, MAPK10, ZMIZ1, SH2B2, PIK3CB, UBE2F, STX17, ZDHHC16, CCDC92,
TJAP1, SLC8A3, TATDN2, NAT10, CEP89, PSMD10, SRRM1, PKN2, LIMK2, PHLPP1, RITA1, ABCB6, RHOQ, INKA2, E2F7, ATP13A3, MED1, GADD45G, PCDH10, SCAMP2, RNF227, MOSPD1, RHPN2, HMOX1, SCAMP3,
SYMPK, DRD1, SYNGR3, PCDHGB5, DDX6, DNAJB11, SYS1, ZNF383, TEN1, SRD5A1, MRPL33, C11orf71, TNKS, INTS12, ZNF732, BRD10, TLN1, UQCC4, EPHB4, MDH2, NOD1, FAM171B, ZNF25, KICS2, HEMK2,
RPE, FAM13A, ASCC1, TBC1D13, HGD, ZNF713, CHAF1A, EXOC8, ZNF233, ZBTB3, GGA1, MAP4K1, NFE2L2, CLTC, TTC13, SLC35A3, C4orf51, UBP1, BLTP2, HNRNPH2, ZNF74, CPEB4, BEST4, PSMC6, ZNF449,
NUP50, CCDC30, GEMIN5, EXO5, RTL8C, CHCT1, COMMD3, BKGD, SPATA24, THAP5, DNAJC6, COMMD3-BMI1, PIK3AP1, SEC23A, OSTM1, TRAPPC8, ALG1, PALD1, HIPK1, GALNS, CCDC24, SNX18, FANCM, ARID4B, TANGO6,
SRPRA, EMP3, LIMD1, CUEDC1, UPK3BL1, SETD1A, CLCF1, DOK7, TWF2, EVL, IDH1, TIA1, TPD52, UGGT1, KLHL36, YJU2B, SCML1, FRMD6, DDOST, TTLL12, ZNF232, CYRIB, AAAS, MLLT10, TMEM222,
PKIB, MRPS5, DHX16, PIGM, DPP3, APPL2, DENND10, PPFIBP1, LIG3, PTP4A1, NOP9, CLCN3, GLB1L, RHOA, ACBD7, SEM1, RASGEF1B, PPP1R12A, CDC73, ZNF440, VPS13A, TTC21B, GIN1, HPS5, ARHGAP27,
UBXN7, FAM8A1, AARS1, SPTY2D1, CAMK2D, MCM7, AAMP, RNASEH2A, RINT1, YIF1B, EFCAB11, NINL, UBC, VMA21, DNAJB9, GGT7, LMCD1, HSPE1, SAC3D1, ACSS2, KRAS, MYO1C, FAM156A, MYL12B, LSM3,
ENDOV, SDHC, PCBP2, GOLIM4, POMT1, MAFF, PRMT5, PPP1R3F, TCHP, NT5C, HSPB1, PEDS1-UBE2V1, ZNRD2, ZNF678, SMAD1, OPN3, WDR5B, SLC29A2, FRA10AC1, IARS2, CZIB, ELL, MAPRE3, SCFD2, DEPTOR,
TARS2, PCSK4, HINFP, DNAJC28, PRR4, MT-CO1, GARNL3, DUSP2, LIG4, RC3H1, EIF5B, C19orf38, ZNF219, RPLP2, NIT2, UTP25, CCDC90B, NFU1, PSMB7, NR6A1, MRPS10, DTNBP1, IFNAR1, CCDC102B, NUDT13,
MAP2K2, FHIP1A, SCAMP4, FAM193B, FAM131A, RAI1, SELENOW, SUCLG1, ZNF112, CMTM4, ZNF79, MFAP3, SETX, PHF20L1, CAMTA1, PPP1R9B, PPP6R1, GALT, DENND1A, CTSA, METTL27, KYAT1, HCFC2, RCBTB2, RPL12,
TFB2M, FAM133B, KALRN, UNK, ZNF77, MBTD1, PERM1, ARL5B, CHMP1A, PSMD12, RNASEH1, SPECC1, FAM53B, BCL9, UBOX5, MRPL21, TNIP2, SSTR1, ZNF813, FARP2, UBAC1, PSMD4, CFAP97, C1orf35, TTC8,
SFXN5, MARVELD2, AARS2, RPUSD1, RHOB, HCN3, CCDC38, GLS, ARHGEF18, ITGB8, MAD2L2, TEAD4, FAU, ALDH1L2, ACTR3C, SLC25A30, DHRS11, XPO1, ZMPSTE24, IDE, EXOC3L4, HSD17B6, RAB23, ARV1, NOP56,
RPS7, NOCT, API5, ATL2, POU3F2, IFIH1, ZDHHC17, CCT3, TXNIP, GTF3C5, MYO9A, ACSF3, SLC45A4, POLR3K, CCPG1, NCKIPSD, USP13, SLC1A5, PRR13, PDS5A, RAB30, LYPLA1, EXOC6B, ULBP1, HSPA4,
MORN1, FANCI, PDGFB, CTR9, ENDOG, BROX, RGL1, RPAP3, PDZD9, YWHAQ, ARHGAP29, COPS2, HIC1, CCDC149, PCDHB3, RSL24D1, LIMK1, TRAIP, RPS27L, P2RX6, ZNF772, RABL2A, EHBP1, LSR, GPBP1L1,
ZHX2, BBOF1, GRSF1, ITSN2, ANP32B, FOXK1, VSTM2A, UBR1, ABITRAM, UQCRC1, TM2D3, SRPK1, EFL1, DSG2, BTBD6, SLC29A4, EXD1, LTBR, CSAD, MAPK14, ACAA1, ORC3, RPL9, WDR44, ZFP14,
CEP112, MEF2D, DYRK1A, PPP1R7, SLC33A1, GIPC2, TAFA2, EIF1B, KRTCAP3, USP7, TRIM65, SLC12A6, BDH1, PHF20, DYM, ASB18, ZNF529, BCL7B, BDKRB1, ZNF26, SLC5A3, SKIC2, LMAN2L, DNAJB6, MTCP1,
TMED10, AGAP3, SUMF1, TRAPPC6A, ATP6V0C, CFAP43, CMTR1, ELP5, SUV39H2, GALNT9, TNFRSF10B, PHF21A, STK38L, PYURF, NEK2, DAB2IP, YARS1, PCMTD2, RFXAP, ARPC4, ARK2N, TFDP2, RAB21, KANSL3, ZNF44,
ZFP62, BOD1, STRAP, STK32C, NUDT9, PRPF6, ATXN2L, AP1M1, PPIL4, TPI1, OSBPL6, ALDH1A2, BSG, PHOSPHO1, BBS2, DISC1, ZNF566, SSX2IP, NRXN3, LIPT2, SHMT2, DAP, PROCR, RASSF3, PYCR2,
ADIPOR1, ZNF30, ZNF699, GUSB, DNAI7, SLC43A1, MID1IP1, BMPR1A, FAM162A, FKBPL, SMIM10L2A, BORCS5, PIGU, LIPT1, PSMD14, B3GALNT1, NPR1, SOD2, CETN3, TPRKB, ANP32A, BANK1, PAIP2B, LFNG, PPP5C,
SFN, HSCB, BIRC5, PIK3C2A, HERPUD1, SNTA1, MAP3K11, TICRR, CNOT3, TRABD, CTU1, FGF18, RASIP1, DNAAF8, CAPS2, CAD, TTK, TECPR2, IQCB1, TPMT, TMEM248, HINT2, PDCD2, ZFP90, BTN3A2,
TACC2, ACAD9, KMT2B, NOP2, ZBTB24, SCAMP5, SQSTM1, DNASE1, CA11, ZC3H6, DAG1, NFYB, RRM2B, FRG1, MYG1, CDK18, MPRIP, BARX2, QDPR, DACT3, FHL1, RNF8, CCSAP, ADAM9, HAX1,
GJB3, NKAIN1, DCAF17, SYCE3, EI24, TENT4A, MARCHF3, SUSD6, PTRH1, USP21, TBC1D2, PRKCD, ZNF821, ANKHD1, MRM3, PAIP2, PACS2, SDAD1, PTBP3, UROS, RPL22, RIMS3, PIGB, PREPL, TCIRG1,
SUGCT, PLK3, LY6E, AOPEP, RPL18, RABEPK, PGBD4, CYB5R3, METTL21A, POLR2G, VPS37C, C8orf58, RBFOX2, XKR4, GSK3B, ZNF746, FXN, FA2H, KIAA0232, COX10, DCUN1D1, KLHL26, NEURL1B, SPPL2B, ATP5F1B,
MAP3K3, ALKBH2, NDUFAB1, ATP7A, SH3BGR, SNRPA1, DBP, BTG2, IGKV2D-40, DDX18, STX19, CRIP1, GCC2, WDTC1, SMIM7, CHKB, TNNT2, TSLIG3B, DIP2A, WDR90, PAFAH2, RALGAPB, ARRDC4, MYADM, ENKD1,
IFI6, ANG, ZNF681, ERICH1, WDR97, GBA1, SEMA6B, R3HCC1L, MBTPS1, MECP2, MAGT1, MRPL34, ATRN, ADORA2A, SPATA4, ADGRE3, GSTP1, ABCA3, VAMP4, MINPP1, NCAPD3, TBC1D2B, GTPBP3, TSEN34, GPR39,
RGS17, CCDC192, SMAD6, IGDCC4, MT-ND6, TMED8, BOD1L1, SLC38A2, ASNSD1, ONECUT2, CREG2, NDUFA5, VPS39, PDCD4, UNC5CL, TMF1, AASDH, CDYL, ATP5F1D, MRPL47, CLK1, KMT5A, GALC, PTPRD, MOCS2,
CMTM6, SMG1, RMI1, ERH, CCDC163, MLST8, SNRPC, SGPL1, BCAP29, NIBAN3, GALK1, PSENEN, SLC25A26, ZNF888, SRPK2, ALAD, WBP1, ZNF385A, SLC41A2, CBX8, MYB, FCSK, NUBP2, CCDC107, VIM,
MIPOL1, ATP6AP2, ENTPD6, PGAP6, ACOT8, NR1H2, SPATA17, NPM1, RRP36, COG6, SLC71A2, GALNT6, TSPYL2, TYW5, MRPL11, ACP1, POLDIP2, AK1, RASSF7, GPANK1, CFAP70, FEN1, DAD1, CBX4, DISP2,
NECAP2, POLR2J3, TOR1AIP2, SMARCE1, SUDS3, RNF144B, ATL1, ZNF558, SFI1, ANKRD13D, HDHD3, EPC1, RGS9, ZNF425, FRMD5, CKB, MTA3, COA6, ZCCHC9, EDN1, PDAP1, EFCAB7, FAAH, TSGA10, DYNLL2,
FBXL8, ZNF674, PMPCB, RIOX1, USP54, TBX3, KIF3A, CPLANE2, CAPNS1, ZBED8, RABL2B, NCS1, DPH6, SEMA3C, ING4, OXSM, DDHD1, TUBA8, SAMD13, SSB, SLC25A24, DNAH2, TMEM184C, PDK3, RUNDC3B,
MIIP, ZNF189, MYBL1, MUC20, HMGXB3, RPRD1B, ZNF19, OTUD7A, JARID2, WBP11, ACTN1, ACVR1, ZNF461, TMEM209, CENPH, ZBTB35, SLC25A23, CBX5, NUDCD1, MC1R, MANBA, VGF, TBC1D31, ZIC4, ZNF84,
CPLX3, TPD52L2, DFFA, MPZL3, EIF1AD, SLK, FUBP3, ZBTB11, RNF207, ZNF567, ARHGEF12, EARS2, NPAS1, CHIT1, CHLSN, STX2, MARS1, YIPF1, GTF2H2C, MALT1, NCAPG2, STARD10, MIDEAS, RWDD2A, ZC3H18,
FAM149B1, ZSCAN20, TNPO1, NUP93, EDEM3, E2F6, HSDL1, MYBL2, MORC3, MYOF, EGR4, ASAP2, TIGD3, TOR1B, ZSCAN26, EIF3L, ST6GALNAC4, ASAH2B, TGFBR3L, AP5Z1, MAML1, BARD1, FECH, SPRED2, DAB2,
PSMB4, CMAS, TLN2, SDCBP, ZNF790, TRPV3, MCM4, QSOX1, RPL24, SERINC1, RARA, TMEM41A, CARHSP1, PAK1, MUCL1, POM121C, FAM117B, DRG2, WWOX, LINGO1, SLC41A1, EPS15L1, HOXB2, C6orf136, PLEKHA2,
SLC30A1, HDGFL2, CERT1, ECE2, DDI2, DNAJC30, ATP5MC3, CYB561D1, TMEM106C, LRPPRC, EIF2B2, SSU72, CSNK1D, MRPS17, TATDN1, NDUFB8, ARHGEF25, CDS2, AP2A1, CHTF8, TRPC7, GYS1, RAVER1, TRIM26, RETREG1,
ITFG1, RHCE, H2AC20, TEDC2, PLEKHA3, THAP12, RPP21, DRC4, ZMAT5, OLFM1, TRMT61B, PPP2CA, ZCCHC8, ZNF335, MSANTD2, ALG8, CDKN1C, ACAP3, MAGED1, PPP1R14B, SAMD4A, PRKCB, CFAP184, ACTR1B, UBR5,
GAB1, APEH, SNRPG, CNEP1R1, HPN, BAK1, GDI2, GPR146, ATP2C2, SANBR, ADPRH, PPP1R18, ANO6, BTAF1, P3H1, ESCO2, HOXA1, TTC9, SAFB, MYCBP, BEGAIN, ZNF600, MYL6B, TBC1D24, CLBA1,
C1orf116, GPD2, TEX10, CHURC1-FNTB, RUVBL1, ARC, ZNF622, PTBP1, RALY, KCNIP3, MCRIP1, CRHR1, ORC2, MOB4, ARPC1B, SLC71A1, ABCF3, ZNF664, SRRM3, CNST, DENND4A, ENO4, SYS1-DBNDD2, PELI1, SMPD1,
KRTAP3-1, ZSWIM6, MPC2, DHRS13, ERBB4, PNPT1, PHLPP2, SEC31B, TOMM7, TRMT5, TROAP, ANAPC1, PHTF1, TP53BP2, RPL36A, SMIM19, CCDC61, EGFR, CEP170B, SMCHD1, KRT80, GIGYF2, PRKAB2, IPO9, TIMM17B,
TIPE2, ARLN, ABHD10, NBN, RBM12, LRATD2, TMEM53, ZDHHC9, ZNF764, INPP5A, ADM2, CDC50B, FKBP5, GABARAPL2, SIDT2, MTRR, TCAIM, RPL35A, TFE3, TUT7, PLAAT3, HLA-A, DERA, NCOA7, SECISBP2L,
C11orf68, PTPRN2, RNASEK, FAM229B, INTS11, GDAP2, CYLD, YAF2, LEO1, UBE2Z, FDFT1, LRR1, RXRA, RWDD1, NUSAP1, C1D, PLIN5, NUP214, KXD1, BTN2A2, LZTR1, ZNF345, POLR3C, APOOL, NCBP2,
TRIM11, PRELID3A, GRINA, IFT80, DNAJC1, ULK1, RAB1A, SIX2, INTS4, TRIR, UBQLN2, COLGALT1, CHCHD2, TRMT10A, KLLN, TMEM87B, ZNF256, UACA, COL27A1, CHMP5, SCN5A, RFLNA, GGH, DDB1, FASTKD5,
PPCDC, RNF121, WDR45B, SFXN4, CCDC7, CYC1, POU3F1, MRPS7, ABCB4, EEF2, LMX1B, ABHD11, FLCN, PABPN1, AEBP2, ZBTB20, LRRC27, SKIL, CHMP7, APLP1, ABRAXAS1, EML4, ZNF460, CLIC1, DDX19B,
FAM3A, CNTROB, C11orf98, PAWR, PPP6C, FGGY, PRKCZ, LINS1, MYZAP, NDUFA3, PPP2R1A, BAD, ACTR6, RUVBL2, MRPL43, DNAI1, OTUD7B, ZG16B, EBNA1BP2, SOCS5, ERCC6L, CRYZ, ENHO, KCNK5, MZT1,
YWHAE, SKIDA1, TBC1D4, NECAB2, CALR, EHF, COPB2, KIF15, KCNJ3, FDX2, FAM89A, PLA2G15, ATP6V0A1, AXIN1, GOLT1B, TAF5L, KIF6, KARS1, VPS26C, NAT14, ARFGAP3, SKP1, NCAPH2, EEF1AKMT4-ECE2, SLC35A2,
SLC39A10, CHST15, CRACR2B, GTF3C4, MED30, NDUFA11, SMARCD1, PMM1, RHBDF1, RIT1, SGMS2, HEATR4, EIF2S3, MAN1B1, NOPCHAP1, NLRX1, CEBPA, STX12, PDHX, CRK, CD276, CSTF2T, RPS6KL1, WDR1, GPRC5C,
PDHB, ZNF680, SNAP47, PIAS4, IRF1, TRAF3IP3, MEPCE, ORAI3, AIP, GOLGA3, ADGRD1, ZNF100, ARHGEF19, AGO2, PPP2R2D, CHERP, CNPPD1, TNIK, PGM1, RAD21, FOXN3, ADAM22, MALL, FOSL2, RANBP3,
AIG1, ALKBH5, MYC, CLCN5, PTOV1, ZNF180, SLC2A1, RYBP, BLOC1S5-TXNDC5, FANCL, PTTG1, NEK1, PPAN, NUDT8, TRIOBP, DIS3, GLRX3, FIGNL1, BAIAP2L1, FKBP7, ALS2CL, LTC4S, MYO5C, SCAP, PERP,
PAN3, EDIL3, AP2A2, NHEJ1, SRP54, PDZD11, RUSC1, PRPF4, VANGL1, GCLC, ZNF212, AFAP1, LIN7C, GRK6, MNMIP1, RUNDC3A, MCU, TRIM47, CDC34, APBA3, RNF7, UAP1L1, THAP6, TMEM229B, DPM3,
GPN3, ABT1, GPT2, KLF10, LRRC56, PDS5B, USP32, RFESD, ILK, SERTAD3, HACL1, XPR1, CLDN7, SPAG1, EXOG, UNG, ZNF891, NEIL1, CACNA2D2, OSMR, VEZT, PHRF1, ANKS1A, TMEM59L, SRGAP1,
ADGRB3, RGP1, CSNK2B, IRF2BP1, CSGALNACT2, CEP57, PHETA1, TUT1, TXNRD2, CC2D2B, PSMG2, NOL6, MRPL42, SLC35E3, BRCA1, HIBADH, DNAJC18, POPDC3, HECTD4, NRP1, ZC3H12D, LDLRAP1, WWP1, GEMIN6, DCLRE1B,
NDRG3, ZFTA, ZNF607, AK9, LYRM2, ADNP, BMP1, AMBRA1, PRPF3, RNF11, UBE2L3, METTL2B, ZNF696, KLHDC3, SLC27A2, BAG5, MSMO1, PLEKHM3, SENP5, TMTC4, CORO7-PAM16, SNRNP25, ZC3H15, PIH1D1, RAB3GAP2,
UVRAG, SAR1A, ARMC5, MTSS1, DCTN6, EMD, RHPN1, CCDC122, SLC39A11, TRAPPC12, NSUN5, USP5, TMEM38A, SFSWAP, PRDM9, HSD17B12, ARHGEF26, UTP11, PDE4DIP, FHIP2A, HYCC1, CTNNBL1, FBXL19, TMEM184B, GRIK5,
VPS13C, CAMK2B, VAPA, PRKAR2B, H1-10, TSPAN1, RCN2, ARHGDIA, EEF1D, RPS16, TGDS, IGLV1-51, CLIP2, RDH11, CALML5, TMEM38B, VRK2, ZNF446, BLOC1S2, TSTD2, CLASP2, KRT8, GTF2H1, ACAD10, ABCC10,
INO80C, SEPTIN1, FAM53C, KLF3, AURKA, IFIT2, TBC1D22B, PIGO, SH3RF2, HTRA2, POFUT3, PPP6R2, MRPS18A, MTFR2, PLOD2, CLMN, TRIM27, IVD, ABHD14A-ACY1, DISP3, WDR91, SMARCC1, ASCC3, PPP1R26, GTPBP6,
PDSS2, PEX2, CCNI, MAT2A, JMJD1C, NOMO3, SACK1G, SNAPIN, ZNF592, TMPRSS4, EPC2, TDP2, NCOA6, HOMEZ, FMNL3, KAT2A, JAK2, KANK1, WNK1, STAT1, GMEB2, TMEM245, RBM43, MTERF2, TCHHL1,
ZNF239, LIFR, MORN4, CDT1, PHOSPHO2, HABP4, PRPF18, CTBP2, FOS, PARD6B, ZNG1E, AHCY, GAN, CCDC40, ANGPTL6, HNRNPA0, ERO1A, NOC2L, STYXL1, LRCH3, PTPN1, SPATA2, ITK, KIF11, NUDCD3,
PRKAB1, MINDY3, POLR2B, IDH3G, NDUFV2, MLPH, ZFAT, SCNN1A, PDXK, ECSIT, FCF1, TUBB3, CIAO2A, SARS1, SUPT4H1, GTF2IRD2B, BAG3, DPYSL2, RABGEF1, RAB3GAP1, FUBP1, BDKRB2, NAV2, ASB13, ALMS1,
TRMT61A, CCNT2, HADHB, MRPL40, EEPD1, NDUFS6, PLA2G4B, GADD45B, CUX1, FKBP10, KCNS3, SLMAP, KLHL27, ASH2L, TSPAN5, UGGT2, NAA20, IGSF9, THAP2, DNAJC5, ST3GAL6, PHPT1, TCF12, NOP58, AMACR,
FRAT2, MERTK, WBP1L, BMP7, ANKRD35, PRDX2, RBM28, PRKAR2A, VPS35, CBL, TP53I3, XYLT2, RLF, LEMD3, OSCAR, PROSER3, DPH1, ARID1B, SETMAR, UBXN1, TYMS, TMEM167A, TENT5B, BCAR1, PMS1,
VPS41, PPP2R3C, SLC35A5, SMPD4, USF3, PCBP1, H2AJ, SCOC, DDX27, INTS1, F11R, ZSCAN10, P2RY6, ZNF575, BTN3A1, ZNF565, ZKSCAN2, GTF3C2, BPNT1, CBX1, PLEKHH1, ZNF865, GNB1, MARCKSL1, DDA1,
NEBL, TAF4B, RAB26, MTPN, NME9, TMEM165, FBXO44, SDF4, AGR3, INO80B, CASP2, FCHO1, ATP6V1F, RAB8B, ARHGAP32, MKRN2, STUB1, ABAT, AKT1, WDR7, HPS1, TBL1X, TSPAN33, HOXA7, MRPL48,
NCKAP1, EPAS1, TIPIN, CDK4, VPS16, ZNF563, GFUS, KIAA1671, ARID2, SLC7A7, CCDC127, TNK2, MAPK15, EDF1, CEP350, MAP3K12, PSMA3, SNRNP48, DCAF15, ADAM32, SP7, ARHGEF39, TIPE1, GFPT1, CENPQ,
SUPT5H, THOC5, BFAR, SLU7, RBBP7, RACK1, ZMYM1, SMARCA5, MRPL57, USP30, UBN1, ZCCHC18, HEATR6, KEAP1, MMP11, PAGR1, CDC26, KCTD2, LRP4, LHB, MRRF, ESR2, WDR77, INPP4A, RRP1,
C16orf95, UIMC1, COG8, LTBP1, GPR3, CDK11A, PTK2, PCK1, KIAA1328, NOVA2, H2BC17, GGA3, INAVA, KDM8, SLC9A7, ITGB1, NCAPD2, SLC49A4, PTPMT1, PROKR1, WIZ, VPS72, KIF12, PITX2, CLK2,
NOL3, SIRAL1, MC3R, GNPAT, TMEM86A, GHR, M6PR, FIG4, HSDL2, BPHL, ANAPC10, FTSJ3, ANXA5, SVIP, CUTA, KCNK3, ANXA11, CHD1, GATAD2A, CDK7, PSMF1, CRAMP1, EIF2B5, TMEM182, ICA1,
DDX46, ATP5MF-PTCD1, ZNF57, OGDH, KBTBD3, FUS, TADA2B, WDR33, ESCO1, SIRAL2, MCRIP2, RHCG, WARS1, RSL1D1, CACNA1A, TFPT, EIF4G3, FUZ, TOMM40, UCKL1, HNF4G, YWHAB, HOXC4, SLC46A3, ZNF654,
C1GALT1C1, MFSD11, IDH2, RIOK1, LMF1, SLC6A6, ZNF185, CCDC12, RPN1, HOOK2, PIP5K1B, OXNAD1, ABHD4, FAM219A, WNT10A, TAF1D, BPGM, C1orf122, SLC39A3, ZMYM4, SLC26A6, LUC7L3, UBE4B, AQP6, HLA-DMB,
MBD3L1, GLA, LARGE2, DUSP6, COX8A, RBM22, CEP20, ROMO1, DOLPP1, TAOK2, KLRG1, ARHGEF4, PUDP, SPIN1, MON1A, CDK5, GSK3A, FAABTP, GMDS, SH3BP1, MGMT, PIH1D2, PSMC3IP, GOLGA4, HECTD3,
WDR89, UNC119B, DPP7, SLC2A10, FBXO2, EIF3D, ERLN, FADS2, DOT1L, COPS4, RRAS2, ASPSCR1, PKM, POLDIP3, TMEM141, ODAD4, RLIG1, PKD1L2, CHORDC1, STARD3NL, OTUD5, NEURL2, CARD8, DNHD1, ANAPC15,
MRPL16, TYK2, MT-ND5, GPC1, C15orf40, SCAF11, HMGA1, MAP3K5, BLM, NAA15, IFT70A, CEP104, GATD3B, SAMTOR, PPM1L, RAB11FIP1, PHC2, FZD3, WDR38, NRL, EIF2AK4, CNIH2, ITCH, CYB5A, NOP16,
CMTR2, EPM2AIP1, UTP18, OPHN1, GDF5, ERGIC2, ZNF547, HECTD2, ANKRD13C, TPST1, LAPTM4A, KAT14, FITM2, DDX19A, RBM12B, CHFR, FAM234B, MICAL3, DUSP11, CYP39A1, CDIN1, SLC25A21, CASTOR2, SCAND1, PABIR2,
INO80, PEX1, FHIP1B, PHB1, CLUH, KCNH2, PPME1, VMA22, EYA3, TPRA1, CPT1A, WDFY1, DMKN, PTMA, EXT2, KCTD16, LAMP3, DOCK8, STK17B, NOL11, RABEP2, HRK, DHX40, HS1BP3, SLC12A9,
DDRGK1, NDC1, ARL3, ZNF45, PDCL3, GIT1, DRAM1, SYNJ2BP, PDK1, HSPBP1, TUSC2, PKP2, GPKOW, STOML1, VPS28, NDUFA8, RAB18, KCNB1, ZCWPW1, TEFM, SNX13, OBSCN-AS1, DNTTIP2, CASTOR1, PFDN4,
RPH3AL, MDGA1, CDKN1B, ELAPOR2, CLCN6, RRP9, BORA, MAPKAPK3, PSMD6, TIPRL, NDUFB7, SSR2, SLC25A13, RPL26, YEATS4, ITGB4, RNF126, GPBP1, SACK1A, MAPKAP1, INSR, SMARCAL1, SEC14L1, H3-3A, RBM4,
ODR4, CABP1, FAM86C1P, BRWD1, BUD23, SLCO2B1, FGD6, PDZD2, HEXA, COPS7A, ZKSCAN4, VTA1, SLC37A1, POLR2L, MAPT, ENPP3, MPST, ZNF682, MBD5, PRXL2B, GNB1L, KPNA5, SLC4A2, ARCN1, N4BP3,
AQR, PIN1, SCGB1D2, RCCD1, PDXDC1, RBBP6, ODC1, ESYT2, BORCS8, ZNF587, PIGG, ALDH18A1, PTGFRN, CTSV, PRLR, EPHX1, MIEN1, RPL13, OSGEP, RNPS1, TMEM131, RPS25, TSN, ADAM10, TSPAN17,
ZNF561, NIN, ZBTB21, RNF215, C8orf82, SARAF, AKR1E2, PAK6, MAP4K3, KIF5B, TTBK2, HDGF, LRRC47, PDCD5, HIBCH, COMMD1, NEK5, WWC1, CLDND1, UBE2A, FBXO17, FARS2, SIRT4, MT-ND4L, SHKBP1,
RNF216, ZNF8, YBX3, SMPD2, PINK1, NDUFS3, RAB6A, ZC2HC1C, NENF, BBS9, FASTK, CD46, TMEM40, LYSET, PEX11G, METTL2A, ALG3, KAT6B, PDK2, LMAN1, HEY2, GINS1, MED11, TRAV16, EDEM2,
MPLKIP, TRIT1, BCCIP, TTC14, CD151, SDK1, QTRT1, HMBOX1, EID1, OGFOD2, LSM2, ZNF407, MT1E, FYN, YTHDC2, AANAT, GNAQ, ZNF304, DENND3, ADARB1, ATF7, NOL4L, MRPS23, FKBP1A, SERINC3,
MDM4, RPP14, SSR4, HIGD2A, NEDD4, ACTR1A, KDM1B, PPP4R4, SOX6, ZNF747, TSFM, TXNDC9, SUPT16H, DLG2, SF3B2, ZFTRAF1, TMEM126B, ZSCAN30, UBA6, PHF3, AMIGO3, TMSB15B, H3C15, TBCCD1, PTPN11,
AMZ1, TMEM106B, DARS1, OTUD4, MSANTD4, SLC25A16, SIL1, DYNLL1, FDPS, SDHAF3, NOP53, CCDC180, CEP70, AGTRAP, UVSSA, STK40, YPEL3, OARD1, EZH1, TRPM4, CDKAL1, ZZZ3, GYG1, CCDC57, UGP2,
CRLF3, HYKK, ELP1, TIMM8B, SYTL5, TMEM161A, ENY2, ZFP91-CNTF, KIAA1191, ZNF778, RIPK4, NIFK, ETF1, UBE3A, IRAK1BP1, CCNB1IP1, CA12, EXOC2, SEPTIN2, TMEM37, LMO2, AIMP2, RAB20, TCERG1, RNF24,
CIMIP2C, CORO2A, RAB27A, SPG7, CTXN1, NDEL1, WARS2, GNL3L, YWHAH, PPP1R8, BCORL1, OXSR1, PPP3R1, MTRF1L, ZNF33B, FPGS, ZFAND2B, ADSS1, ZNF709, RND2, NOG, FAM111B, HIVEP2, LARP4, BIN1,
CAMKMT, ETV5, RABAC1, UBE2V1, HEXD, ZNF615, MACROH2A2, RSAD1, COA3, PCGF1, WDR25, HPRT1, RAB5C, PAXX, DCAKD, PPM1F, PIGH, LYPD6, PGBD1, FBXL9P, WNT3A, DLX2, TK2, HMOX2, ZNF397,
RPLP1, RMND1, ELOVL1, NUP42, COL18A1, RNFT2, ANKRD50, CFAP99, SUGT1, IBA57, B3GNT2, PDXP, PRSS22, DDX1, PEX3, STRBP, WDR24, TEF, TAP1, SWI5, GDF1, RRP1B, ACAT2, JSRP1, TRIP11,
ARMH4, COG5, UBR4, GAD1, PIPOX, DUSP1, PLA2G4D, ATG14, BNIPL, GPAM, ZNF724, UNC13D, SEC62, EEIG2, UFL1, MKRN1, BIN3, GPR137C, PHF1, WDR81, LYPLA2, GPCPD1, NCALD, TFEB, ACOT4,
FBXO36, RIPK1, RAD51C, CCDC18, LZIC, TMOD1, PPFIA1, UCP2, FRMD4B, MASTL, GPSM2, DIMT1, PPIL1, POT1, ANKRD44, LENG8, EOLA2, NDFIP2, ZMAT3, EEF1AKMT3, SPATS1, UBALD1, MRPL35, TNFRSF12A, POGK,
ABHD5, GLTP, ARID3B, AIRIM, NOL9, UQCC5, ANKRD17, LCMT2, KANSL2, SHC1, NGLY1, DAGLB, CDKN2D, CCDC183, ZNF593, MTMR11, SREK1, HES4, RTBDN, DGKQ, PSEN2, ARHGEF37, STN1, SART3, SCRN3,
LARP4B, PIGX, DAPK2, MACC1, TMEM177, RBPJ, NSMCE3, TBX1, ZBTB25, BCL10, IL5, NIP7, C10orf67, CFAP119, RNF26, IGHMBP2, SLC2A13, RPS2, CADM1, ATXN7L1, SAMD15, BACH2, ATP2B1, WDR26, SLC35B1,
CFLAR, NTF4, WFS1, RETSAT, TMT1A, MLH3, L3HYPDH, INTS9, RANBP1, SDHAF4, MGA, DEXI, AFDN, GXYLT1, SIX1, FBXW7, TTPAL, CD72, RO60, SLC16A13, BCR, IRAK4, CSNK1G3, UBFD1, PCMT1,
GALNT11, APBB3, RNF6, MCEE, ZC3H12C, PDE4A, FLT4, PHLDA3, ZBED6, ZNF487, PWWP2A, RPL13A, TOB2, ATXN2, POLR3H, FBXL17, ACLY, AKAP17A, WNT7B, PHYH, TTC19, TRIM46, SMYD3, SPACA5, LLGL1,
SSH3, PIDD1, MIEF2, MIR9-1HG, CENPX, SNUPN, ZNF396, AIDA, TMEM107, ZNF442, LRPAP1, GPR37, EEF2K, RASSF4, MAFK, TPST2, NOX5, ORAI1, RIBC1, ING2, CWC15, ARL4A, TMEM218, SH2D7, RPL14,
ZYG11A, FGFRL1, STRN, DIPK1A, HSP90AB1, GLYR1, DKK1, NATD1, CSPP1, MELTF, KLC2, RPGRIP1L, ZNF703, MBD1, PNCK, SPOUT1, PPP4R1, GDPD5, DDX50, THAP1, CCNDBP1, TMEM258, TMEM170B, ATPSCKMT, OTUB1,
PTPN13, MORN3, ANAPC5, SLC51A, COX7C, NINJ1, LTO1, TNRC6A, CRB3, MATCAP1, EIF4B, CEP128

Transcription factor: TET2 (tet methylcytosine dioxygenase 2)
